Organism: Homo sapiens
Source: ChEA3 tissue library, all tissues
Content: genes co-expressed with the factor in samples of this tissue

Co-expressed genes (300):
TMEM259 TLE5 GNB2 ANAPC2 SBF1 PPP1R12C CIC TAOK2 BTBD2 CTDSP1 AKT1 SH3GLB2 ZNF865 ABHD17A FBRS MINK1 SNRNP70 USF2 SH2B1 MAPK8IP3 MIB2 ACAP3 WDTC1 NUCB1 CD81
SDF4 GNAI2 PLXNB2 CAPNS1 SKI CENPB GAK TNK2 LRP10 EML3 INPPL1 SCAF1 GRINA SGSM2 PLEKHM2 RALGDS CLCN7 CHD3 ZSWIM8 OGFR CSNK1G2 REXO1 NELFB ATN1 LMF2
NPEPL1 WDR81 ZER1 LENG8 FBRSL1 INTS1 SUN2 SIN3B PKN1 MAN2C1 PRR12 UPF1 PIP5K1C MLLT1 DNAJB2 TRIM8 ZC3H7B DGKZ ERF DNM2 ARFGAP1 ATP6V0C RXRA NOP53 APH1A
SLC2A4RG PNPLA2 RAB5C CHPF2 RUSF1 FAM53B ZNF358 SSBP4 ULK1 CRTC1 ATXN7L3 STK11 PACS1 SLC38A10 PNPLA6 TYK2 PTPA PPP1R9B TFE3 TBC1D9B PTPN23 GAA HDAC7 NCOR2 TMEM129
TOM1L2 INO80E ZMIZ2 PKD1P1 ZNF316 PPP6R2 KIAA2013 KDM5C SBNO2 LZTS2 DGKQ SEPTIN9 TGFB1 RXRB GRK2 TSC22D4 TNS2 VPS51 MTSS2 SH3BP5L TAF1C MAN1B1 MGRN1 TNRC18 MOGS
ENGASE SORBS3 RNF187 DCAF15 NUMA1 GSK3A PGAP6 MAP2K2 TMEM250 MLLT6 RP11-958N24.1 XAB2 CLASRP LRCH4 ARHGEF17 NISCH DAB2IP PPP6R1 MGAT1 RAB1B CORO1B BCL9L RAB35 ITPK1 LTBP3
GIPC1 MAP3K11 MGAT4B CAMTA2 DVL1 CTDNEP1 MED25 BAG6 FBXW5 HDAC10 DPP7 MAP7D1 LLGL1 DAPK3 ANXA11 FASTK PRKACA LRP3 FBXL19 AMDHD2 AP5Z1 MAPKAPK2 TSC2 LAMB2 NDST1
DNAJC5 IRF2BP1 ADD1 NBL1 AKT1S1 CDC42BPB SF1 CLPTM1 STRN4 PFKL INF2 TMEM184B PKD1 STUB1 H1-10 NAGLU DGCR2 RAB11B IDUA PTOV1 RAB5B CDC34 UBXN6 TSPAN9 PARP10
ERGIC1 CEP170B CAPN15 CABIN1 ST6GALNAC6 ZBTB7A RFNG SYMPK FKBP8 SF3A2 MTA1 NHERF2 MBD3 RGL2 NPDC1 CUEDC1 KLF16 NEURL4 REPIN1 USP19 BCAR1 PIEZO1 MYO9B ZBTB22 HDAC5
PTMS PPDPF GNB1 MYO1C MVP TBC1D17 ZYX SCYL1 KLF13 ZFTRAF1 TPCN1 TNFSF12 BOK AP1B1 RPS6KA4 LRP1 ZBTB4 TRABD AP3D1 GIT1 ARL8A MAZ PCNX3 NACC2 ARHGEF1
SMG5 PITPNM1 PHRF1 TBC1D2B EPN1 CNOT12 SLC66A2 ZDHHC8 CDIPT RHOT2 ZDHHC7 RPL28 PLXND1 MEF2D TRAPPC14 ATXN2L GNA11 CPSF1 PBX2 ATG2A DVL3 AGPAT3 RING1 MAFK ARHGAP4
ADAM15 ARHGEF18 GAS2L1 STAT6 FHIP2B SCRIB KMT2B SZRD1 HIP1R MPRIP PRKCSH CD151 ZNF768 MXRA8 MAP2K7 PHC2 ANXA6 CRTC2 LTBP4 MBD6 SART1 ADGRA2 KIFC2 AKAP8L CHMP4B

Transcription factor: MXD4 (MAX dimerization protein 4)
